Organism: Xenopus tropicalis
Source: Gene Ontology annotations
Aspect: biological process
Evidence codes: IMP mutant phenotype

Genes annotated directly (1):
- nup85 (nucleoporin 85kDa): acts upstream of or within, IMP PMID:30179222

Further genes annotated to more specific terms (14):
- col18a1 (collagen type XVIII alpha 1)
- hey1 (hes related family bHLH transcription factor with YRPW motif 1)
- irx1 (iroquois homeobox 1)
- kif26b (kinesin family member 26B)
- LOC100495290 (collagen alpha-1(I) chain)
- mecr (mitochondrial trans-2-enoyl-CoA reductase)
- myo1e (myosin IE, gene 1)
- osr1 (odd-skipped related transcription factor 1)
- ptpro (protein tyrosine phosphatase, receptor type O)
- sall1 (spalt-like transcription factor 1)
- srgap2 (SLIT-ROBO Rho GTPase activating protein 2)
- tcf21 (transcription factor 21)
- tfap2b (transcription factor AP-2 beta)
- wt1 (WT1 transcription factor)

GO term: nephron development
The process whose specific outcome is the progression of the nephron over time, from its formation to the mature structure. A nephron is the functional unit of the kidney.
Identifier: GO:0072006
Parent terms: is a animal gross anatomical part developmental process; part of kidney development
Child terms with annotated genes: glomerulus development (7); pronephric nephron development (3); nephron epithelium development (11); nephron morphogenesis (6); proximal/distal pattern formation involved in nephron development (2); metanephric nephron development (3)
